Organism: Mus musculus (genes given as human orthologs)
Source: Harmonizome dataset MPO Gene-Phenotype Associations
Set type: phenotype
Association: gene-phenotype associations from phenotyping studies of knockout mice
Measurement: association by various assays depending on phenotype

Genes (20):
MESP2 RARB MYSM1 KAT14 DNM3OS MYF5 ZIC2 FGF9 RARG LRIG1 HES7 SELENON TSHZ1 CDX1 ARID4A GLI3 TBXT VANGL2 RARA TBX6

Set: fusion of vertebral arches
improper union of the dorsal part of adjacent vertebra (Mammalian Phenotype Ontology, MP_0004613)
Link: http://www.informatics.jax.org/searches/Phat.cgi?id=MP:0004613
